Organism: Homo sapiens
Source: DISEASES (Jensen lab), knowledge channel; confidence from 1 to 5

Genes annotated directly (1):
- DYSF (dysferlin): confidence 3, AmyCo | confidence 5, MedlinePlus | confidence 4, UniProtKB-KW

Genes annotated directly: confidence 5, MedlinePlus (43):
ZFPM2, HCN4, MT-TF, MT-TS2, CLCN1, MSTN, MYH7, SMCHD1, DMPK, DUX4, MT-TV, ATP2A1, PABPN1, SPEG, MT-TS1, GATA4, FBN2, MT-TI, MT-TT, OPA1, TNNT3, CACNA1S, BIN1, SPG7, MT-TL1,
MCCC1, TNNI2, CCDC78, MT-TK, STAC3, RYR1, CNBP, MYBPC1, DNM2, SCN5A, AFG3L2, MYH6, MTM1, MT-TP, MCCC2, MT-TH, MYH3, GNE

Genes annotated directly: confidence 5, MedlinePlus | confidence 4, UniProtKB-KW (69):
CFL2 NEB CRYAB POLG GMPPB POMGNT2 TNNT1 DNA2 SLC25A4 TK2 RNASEH1 RXYLT1 COL6A3 LDB3 KLHL40 ANO5 POMT2 FKTN TPM3 CRPPA EMD LMOD3 MT-ND1 BAG3 LMNA
TWNK TCAP POGLUT1 TRIM32 LARGE1 PLEC LAMA2 POMGNT1 POPDC1 HSPB8 DAG1 DNAJB6 KBTBD13 TMEM43 RRM2B SYNE1 SELENON SGCG FKRP SGCD HNRNPDL TPM2 B3GALNT2 FLNC CAPN3
B4GAT1 COL6A1 TNPO3 TRAPPC11 SGCB MYOT POPDC3 COL6A2 DES POMK ACTA1 POMT1 FHL1 TTN MT-ND5 SYNE2 SGCA POLG2 KLHL41

Genes annotated directly: confidence 4, UniProtKB-KW (31):
- BET1 (Bet1 golgi vesicular membrane trafficking protein)
- CAV3 (caveolin 3)
- CHKB (choline kinase beta)
- COL12A1 (collagen type XII alpha 1 chain)
- DGUOK (deoxyguanosine kinase)
- DPM1 (dolichyl-phosphate mannosyltransferase subunit 1, catalytic)
- DPM2 (dolichyl-phosphate mannosyltransferase subunit 2, regulatory)
- DPM3 (dolichyl-phosphate mannosyltransferase subunit 3, regulatory)
- GGPS1 (geranylgeranyl diphosphate synthase 1)
- GIPC1 (GIPC PDZ domain containing family member 1)
- GOSR2 (golgi SNAP receptor complex member 2)
- HMGCR (3-hydroxy-3-methylglutaryl-CoA reductase)
- INPP5K (inositol polyphosphate-5-phosphatase K)
- ITGA7 (integrin subunit alpha 7)
- JAG2 (jagged canonical Notch ligand 2)
- KY (kyphoscoliosis peptidase)
- LIMS2 (LIM zinc finger domain containing 2)
- MGME1 (mitochondrial genome maintenance exonuclease 1)
- MT-ND4 (mitochondrially encoded NADH dehydrogenase 4)
- MT-ND6 (mitochondrially encoded NADH dehydrogenase 6)
- MYL2 (myosin light chain 2)
- MYPN (myopalladin)
- PYROXD1 (pyridine nucleotide-disulphide oxidoreductase domain 1)
- RRM1 (ribonucleotide reductase catalytic subunit M1)
- SNUPN (snurportin 1)
- SVIL (supervillin)
- TOP3A (DNA topoisomerase III alpha)
- TOR1AIP1 (torsin 1A interacting protein 1)
- TRIP4 (thyroid hormone receptor interactor 4)
- TYMP (thymidine phosphorylase)
- UNC45B (unc-45 myosin chaperone B)

Further genes annotated to more specific terms (51):
SACS, CHRNG, SIL1, OTULIN, RAPSN, APC, UBA1, GLRB, COQ8B, HINT1, COQ9, MT-ATP6, TAAR1, SCN4A, MMP14, CHRNA1, GJA1, COQ4, CTNNB1, PDSS1, HTR2A, HNRNPA1, ANKH, SLC6A5, COMT,
SLC6A4, COQ8A, COQ7, SLC16A2, ADRB2, ASAH1, COQ2, ODAM, PDSS2, MECP2, CHRND, ACADVL, LRP2, PFKM, HNRNPA2B1, FBXL4, ACAD9, COQ6, ABHD5, SLC29A3, GLRA1, PMP22, SLC22A5, VCP, VHL,
SUCLA2

Term: muscular disease
A musculoskeletal system disease that affects the muscles.
Identifier: DOID:0080000
Synonyms: muscle disorder; muscle disorders; muscular diseases
Parent terms: is a musculoskeletal system disease; is a neuromuscular disease
Child terms with annotated genes: Gamstorp-Wohlfart syndrome (1); Chanarin-Dorfman syndrome (1); very long chain acyl-CoA dehydrogenase deficiency (1); Marinesco-Sjogren syndrome (1); arthrogryposis multiplex congenita (8); familial periodic paralysis (2); diaphragm disease (3); systemic primary carnitine deficiency disease (1); myotonic disease (4); fibromyalgia (6); muscle tissue disease (167); Muscle Rigidity (3); Mitochondrial DNA Depletion Syndrome, Myopathic Form (1); Muscle Weakness (10); Craniomandibular Disorders (2); Contracture (7); Muscle Spasticity (2)
